Nomascus leucogenys: curated Gene Ontology annotations (part 3 of 4)
Source: UniProt-GOA
Evidence codes: ISS sequence or structural similarity

positive regulation of protein-containing complex assembly (biological process, GO:0031334)
- TGFB1: involved in, ISS

positive regulation of proteolysis (biological process, GO:0045862)
- CAPN3: involved in, ISS

positive regulation of pseudopodium assembly (biological process, GO:0031274)
- F2RL1: involved in, ISS

positive regulation of reactive oxygen species metabolic process (biological process, GO:2000379)
- LOC100604844: involved in, ISS

positive regulation of receptor internalization (biological process, GO:0002092)
- AHI1: involved in, ISS
- VEGFA: involved in, ISS
- G1REP3: involved in, ISS

positive regulation of renin secretion into blood stream (biological process, GO:1900135)
- F2RL1: involved in, ISS

positive regulation of satellite cell activation involved in skeletal muscle regeneration (biological process, GO:0014718)
- CAPN3: involved in, ISS

positive regulation of smooth muscle cell chemotaxis (biological process, GO:0071673)
- AIF1: involved in, ISS

positive regulation of smooth muscle cell proliferation (biological process, GO:0048661)
- AIF1: involved in, ISS

positive regulation of smooth muscle contraction (biological process, GO:0045987)
- F2R: involved in, ISS

positive regulation of stress fiber assembly (biological process, GO:0051496)
- ARHGEF15: involved in, ISS

positive regulation of stress-activated MAPK cascade (biological process, GO:0032874)
- TGFB2: involved in, ISS

positive regulation of superoxide anion generation (biological process, GO:0032930)
- TGFB1: involved in, ISS

positive regulation of thyroid hormone generation (biological process, GO:2000611)
- HPN: involved in, ISS

positive regulation of timing of catagen (biological process, GO:0051795)
- TGFB2: involved in, ISS

positive regulation of transcription by RNA polymerase II (biological process, GO:0045944)
- TFE3: involved in, ISS
- AHI1: involved in, ISS
- VEGFA: involved in, ISS
- TGFB1: involved in, ISS
- MED1: involved in, ISS
- MITF (BHLH domain-containing protein): involved in, ISS
- PPARGC1A: involved in, ISS
- BMP2: involved in, ISS

positive regulation of transcription initiation by RNA polymerase II (biological process, GO:0060261)
- MED1: involved in, ISS

positive regulation of triglyceride biosynthetic process (biological process, GO:0010867)
- GPLD1: involved in, ISS

positive regulation of tumor necrosis factor production (biological process, GO:0032760)
- G1RVM1: involved in, ISS

positive regulation of type II interferon production (biological process, GO:0032729)
- F2RL1: involved in, ISS
- FADD: involved in, ISS

positive regulation of urine volume (biological process, GO:0035810)
- HAS2: involved in, ISS
- HYAL2: involved in, ISS

positive regulation of vascular permeability (biological process, GO:0043117)
- PDE2A: involved in, ISS

positive regulation of vasculogenesis (biological process, GO:2001214)
- CD34: involved in, ISS

positive regulation of vasoconstriction (biological process, GO:0045907)
- F2R: involved in, ISS

potassium ion transmembrane transport (biological process, GO:0071805)
- KCNK2 (Potassium channel domain-containing protein): involved in, ISS
- HPN: involved in, ISS

pressure natriuresis (biological process, GO:0003095)
- CYP4F11: involved in, ISS

progesterone metabolic process (biological process, GO:0042448)
- LOC100604844: involved in, ISS

prolactin secretion (biological process, GO:0070459)
- VIP: involved in, ISS

prostaglandin biosynthetic process (biological process, GO:0001516)
- PTGIS: involved in, ISS

protein K63-linked ubiquitination (biological process, GO:0070534)
- TRIM5: involved in, ISS

protein destabilization (biological process, GO:0031648)
- CTSH: involved in, ISS

protein folding (biological process, GO:0006457)
- CRTAP (Cartilage-associated protein): involved in, ISS

protein localization to Golgi apparatus (biological process, GO:0034067)
- ARL1: involved in, ISS

protein localization to microtubule (biological process, GO:0035372)
- CRIPT: involved in, ISS

protein localization to plasma membrane (biological process, GO:0072659)
- RAMP2: involved in, ISS

protein peptidyl-prolyl isomerization (biological process, GO:0000413)
- PPIA: involved in, ISS

protein secretion (biological process, GO:0009306)
- GPLD1: involved in, ISS

protein transport (biological process, GO:0015031)
- RAMP2: involved in, ISS

protein-containing complex assembly (biological process, GO:0065003)
- CAPN3: involved in, ISS
- Q15JD7: involved in, ISS

proteoglycan biosynthetic process (biological process, GO:0030166)
- BMPR1B: involved in, ISS
- BMPR2: involved in, ISS

proteolysis (biological process, GO:0006508)
- CAPN3: involved in, ISS
- MME: involved in, ISS
- HPN: involved in, ISS
- CTSH: involved in, ISS

putrescine metabolic process (biological process, GO:0009445)
- AOC1 (Amine oxidase): involved in, ISS

reactive oxygen species metabolic process (biological process, GO:0072593)
- PLA2R1: involved in, ISS

receptor catabolic process (biological process, GO:0032801)
- TGFB1: involved in, ISS

receptor clustering (biological process, GO:0043113)
- G1REP3: involved in, ISS

receptor internalization (biological process, GO:0031623)
- RAMP2: involved in, ISS
- CAV1: involved in, ISS

receptor-mediated endocytosis (biological process, GO:0006898)
- PLA2R1: involved in, ISS

regulation of CD8-positive, alpha-beta cytotoxic T cell extravasation (biological process, GO:2000452)
- RIPK3: involved in, ISS

regulation of MAPK cascade (biological process, GO:0043408)
- LOC100600828: involved in, ISS

regulation of RNA biosynthetic process (biological process, GO:2001141)
- MED1: involved in, ISS

regulation of Rho protein signal transduction (biological process, GO:0035023)
- PKP4: involved in, ISS

regulation of T cell mediated cytotoxicity (biological process, GO:0001914)
- RIPK3: involved in, ISS

regulation of activated T cell proliferation (biological process, GO:0046006)
- RIPK3: involved in, ISS

regulation of activation-induced cell death of T cells (biological process, GO:0070235)
- RIPK3: involved in, ISS

regulation of adaptive immune response (biological process, GO:0002819)
- RIPK3: involved in, ISS

regulation of apoptotic signaling pathway (biological process, GO:2001233)
- PPIA: involved in, ISS

regulation of behavior (biological process, GO:0050795)
- AHI1: involved in, ISS
- G1RVM1: involved in, ISS

regulation of blood pressure (biological process, GO:0008217)
- RAMP2: involved in, ISS

regulation of canonical NF-kappaB signal transduction (biological process, GO:0043122)
- CAPN3: involved in, ISS

regulation of cell population proliferation (biological process, GO:0042127)
- TGFB2: involved in, ISS

regulation of cell shape (biological process, GO:0008360)
- VEGFA: involved in, ISS
- G1RVM1: involved in, ISS
- HPN: involved in, ISS

regulation of cellular response to insulin stimulus (biological process, GO:1900076)
- GPLD1: involved in, ISS

regulation of epithelial to mesenchymal transition (biological process, GO:0010717)
- TGFBR1: involved in, ISS

regulation of gene expression (biological process, GO:0010468)
- TGFBR1: involved in, ISS

regulation of glomerular filtration (biological process, GO:0003093)
- PTPRO: involved in, ISS

regulation of heart contraction (biological process, GO:0008016)
- TNNT2: involved in, ISS

regulation of interleukin-1 beta production (biological process, GO:0032651)
- F2R: involved in, ISS

regulation of lipopolysaccharide-mediated signaling pathway (biological process, GO:0031664)
- TRIM5: involved in, ISS

regulation of multicellular organism growth (biological process, GO:0040014)
- MBD5: involved in, ISS

regulation of neurogenesis (biological process, GO:0050767)
- HMGB2: involved in, ISS

regulation of postsynaptic density protein 95 clustering (biological process, GO:1902897)
- CRIPT: involved in, ISS

regulation of pro-B cell differentiation (biological process, GO:2000973)
- FNIP1: involved in, ISS

regulation of retinoic acid receptor signaling pathway (biological process, GO:0048385)
- LOC100604844: involved in, ISS

regulation of sensory perception of pain (biological process, GO:0051930)
- G1RVM1: involved in, ISS

regulation of stem cell proliferation (biological process, GO:0072091)
- HMGB2: involved in, ISS

regulation of systemic arterial blood pressure by renin-angiotensin (biological process, GO:0003081)
- ENPEP: involved in, ISS

regulation of testosterone biosynthetic process (biological process, GO:2000224)
- LOC100604844: involved in, ISS

regulation of thalamus size (biological process, GO:0090067)
- SLC6A4 (Transporter): involved in, ISS

regulation of transforming growth factor beta2 production (biological process, GO:0032909)
- TGFB2: involved in, ISS

regulation of type II interferon production (biological process, GO:0032649)
- RIPK3: involved in, ISS

regulation of viral genome replication (biological process, GO:0045069)
- PPIA: involved in, ISS

release of sequestered calcium ion into cytosol (biological process, GO:0051209)
- F2R: involved in, ISS

release of sequestered calcium ion into cytosol by sarcoplasmic reticulum (biological process, GO:0014808)
- G1RVM1: involved in, ISS

renal tubular secretion (biological process, GO:0097254)
- SLC22A6: involved in, ISS

renal water absorption (biological process, GO:0070295)
- HAS2: involved in, ISS
- HYAL2: involved in, ISS

renal water homeostasis (biological process, GO:0003091)
- CYP4F11: involved in, ISS

replicative senescence (biological process, GO:0090399)
- MME: involved in, ISS
- PLA2R1: involved in, ISS

respiratory electron transport chain (biological process, GO:0022904)
- PPARGC1A: involved in, ISS

response to L-arginine (biological process, GO:1903576)
- INS (Insulin-like domain-containing protein): involved in, ISS

response to antibiotic (biological process, GO:0046677)
- HYAL1: involved in, ISS
- LOC100602573 (Heat shock protein 90 alpha family class A member 1): involved in, ISS

response to axon injury (biological process, GO:0048678)
- APOD: involved in, ISS
- DPYSL3: involved in, ISS

response to calcium ion (biological process, GO:0051592)
- TNNT2: involved in, ISS

response to cholesterol (biological process, GO:0070723)
- TGFB1: involved in, ISS
- G1RVM1: involved in, ISS

response to cold (biological process, GO:0009409)
- HSPA2 (Heat shock-related 70 kDa protein 2): involved in, ISS
- HSPD1 (60 kDa heat shock protein, mitochondrial): involved in, ISS
- LOC100602573: involved in, ISS

response to endoplasmic reticulum stress (biological process, GO:0034976)
- CFTR: involved in, ISS

response to estradiol (biological process, GO:0032355)
- TGFB1: involved in, ISS

response to estrogen (biological process, GO:0043627)
- LOC100600828: involved in, ISS

response to glucose (biological process, GO:0009749)
- GPLD1: involved in, ISS
- LPL (Lipoprotein lipase): involved in, ISS

response to growth hormone (biological process, GO:0060416)
- IGFBP5 (Insulin-like growth factor-binding protein 5): involved in, ISS
- AKT1 (RAC-alpha serine/threonine-protein kinase): involved in, ISS

response to heat (biological process, GO:0009408)
- HSPA2: involved in, ISS
- LOC100602573: involved in, ISS

response to hypoxia (biological process, GO:0001666)
- VEGFA: involved in, ISS
- Q15JD7: involved in, ISS
- TGFB3: involved in, ISS
- LOC100600828: involved in, ISS

response to insulin-like growth factor stimulus (biological process, GO:1990418)
- AKT1: involved in, ISS

response to interleukin-1 (biological process, GO:0070555)
- CHI3L1: involved in, ISS

response to interleukin-6 (biological process, GO:0070741)
- CHI3L1: involved in, ISS

response to lipopolysaccharide (biological process, GO:0032496)
- F2R: involved in, ISS
- HMGB2: involved in, ISS

response to mechanical stimulus (biological process, GO:0009612)
- CHI3L1: involved in, ISS

response to muscle activity (biological process, GO:0014850)
- CAPN3: involved in, ISS
- PPARGC1A: involved in, ISS

response to progesterone (biological process, GO:0032570)
- TGFB1: involved in, ISS
- TGFB3: involved in, ISS
- TGFB2: involved in, ISS

response to reactive oxygen species (biological process, GO:0000302)
- APOD: involved in, ISS
- HYAL2: involved in, ISS
- HYAL1: involved in, ISS

response to retinoic acid (biological process, GO:0032526)
- CTSH: involved in, ISS

response to thyroid hormone (biological process, GO:0097066)
- HPN: involved in, ISS

response to toxic substance (biological process, GO:0009636)
- G1RVM1: involved in, ISS

response to tumor necrosis factor (biological process, GO:0034612)
- CHI3L1: involved in, ISS

response to virus (biological process, GO:0009615)
- HYAL2: involved in, ISS in interaction with taxon 11746
- HYAL1: involved in, ISS in interaction with taxon 11746

response to wounding (biological process, GO:0009611)
- TGFB1: involved in, ISS
- TGFB2: involved in, ISS

response to xenobiotic stimulus (biological process, GO:0009410)
- PTPRM: involved in, ISS

retina layer formation (biological process, GO:0010842)
- PTPRM: involved in, ISS

retinal ganglion cell axon guidance (biological process, GO:0031290)
- PTPRM: involved in, ISS

retinal metabolic process (biological process, GO:0042574)
- LOC100604844: involved in, ISS

retrograde transport, endosome to Golgi (biological process, GO:0042147)
- ARL1: involved in, ISS

ruffle assembly (biological process, GO:0097178)
- AIF1: involved in, ISS

salivary gland morphogenesis (biological process, GO:0007435)
- TGFB1: involved in, ISS
- TGFB3: involved in, ISS
- TGFB2: involved in, ISS

sarcomere organization (biological process, GO:0045214)
- CAPN3: involved in, ISS

secretion by cell (biological process, GO:0032940)
- G1R9T9: involved in, ISS

self proteolysis (biological process, GO:0097264)
- CAPN3: involved in, ISS

semaphorin-plexin signaling pathway (biological process, GO:0071526)
- MET: involved in, ISS

sensory perception of pain (biological process, GO:0019233)
- MME: involved in, ISS

signal transduction (biological process, GO:0007165)
- TGFB2: involved in, ISS
- PTPRM: involved in, ISS

signaling (biological process, GO:0023052)
- G1RVM1: involved in, ISS
- TGFB2: involved in, ISS

skeletal muscle satellite cell migration (biological process, GO:1902766)
- RHOA (Ras homolog family member A): involved in, ISS

slit diaphragm assembly (biological process, GO:0036060)
- PTPRO: involved in, ISS

sodium ion homeostasis (biological process, GO:0055078)
- CYP4F11: involved in, ISS

sperm capacitation (biological process, GO:0048240)
- CFTR: involved in, ISS

spermatogenesis (biological process, GO:0007283)
- G1R9T9: involved in, ISS
- ASZ1: involved in, ISS

spleen development (biological process, GO:0048536)
- RIPK3: involved in, ISS
- FADD: involved in, ISS

sprouting angiogenesis (biological process, GO:0002040)
- RAMP2: involved in, ISS

substrate adhesion-dependent cell spreading (biological process, GO:0034446)
- G1R9T9: involved in, ISS

surfactant homeostasis (biological process, GO:0043129)
- LOC100580732: involved in, ISS
- CTSH: involved in, ISS

symbiont entry into host cell (biological process, GO:0046718)
- HYAL2: involved in, ISS

telencephalon development (biological process, GO:0021537)
- BMP2: involved in, ISS

testosterone biosynthetic process (biological process, GO:0061370)
- LOC100604844: involved in, ISS

thrombin-activated receptor signaling pathway (biological process, GO:0070493)
- F2R: involved in, ISS

thymus development (biological process, GO:0048538)
- RIPK3: involved in, ISS
- FADD: involved in, ISS

thyroid hormone receptor signaling pathway (biological process, GO:0002154)
- MED1: involved in, ISS

tissue homeostasis (biological process, GO:0001894)
- CD34: involved in, ISS

tissue regeneration (biological process, GO:0042246)
- APOD: involved in, ISS

toxin metabolic process (biological process, GO:0009404)
- ARL1: involved in, ISS

transepithelial transport (biological process, GO:0070633)
- GPLD1: involved in, ISS

transepithelial water transport (biological process, GO:0035377)
- CFTR: involved in, ISS

transforming growth factor beta receptor signaling pathway (biological process, GO:0007179)
- TGFBR1: involved in, ISS
- TGFB1: involved in, ISS
- TGFB3: involved in, ISS
- TGFB2: involved in, ISS

transmembrane transport (biological process, GO:0055085)
- SLC22A6: involved in, ISS

transposable element silencing (biological process, GO:0010526)
- ASZ1: involved in, ISS

tumor necrosis factor-mediated signaling pathway (biological process, GO:0033209)
- STAT1: involved in, ISS

type II interferon-mediated signaling pathway (biological process, GO:0060333)
- STAT1: involved in, ISS

vascular associated smooth muscle cell development (biological process, GO:0097084)
- RAMP2: involved in, ISS

vascular endothelial growth factor receptor signaling pathway (biological process, GO:0048010)
- VEGFA: involved in, ISS

vasculogenesis (biological process, GO:0001570)
- RAMP2: involved in, ISS

vasodilation (biological process, GO:0042311)
- F2RL1: involved in, ISS

ventricular cardiac muscle tissue morphogenesis (biological process, GO:0055010)
- TNNT2: involved in, ISS

very long-chain fatty acid metabolic process (biological process, GO:0000038)
- CYP4F11: involved in, ISS

vesicle-mediated transport (biological process, GO:0016192)
- AHI1: involved in, ISS
- MLC1: involved in, ISS

vitamin E metabolic process (biological process, GO:0042360)
- CYP4F11: involved in, ISS

wound healing, spreading of cells (biological process, GO:0044319)
- RHOA: involved in, ISS

xenobiotic metabolic process (biological process, GO:0006805)
- CYP4F11: involved in, ISS

zymogen activation (biological process, GO:0031638)
- CTSH: involved in, ISS

15-hydroxyprostaglandin-D dehydrogenase (NADP+) activity (molecular function, GO:0047020)
- LOC100604844: enables, ISS

3',5'-cGMP-stimulated cyclic-nucleotide phosphodiesterase activity (molecular function, GO:0004118)
- PDE2A: enables, ISS

3',5'-cyclic-AMP phosphodiesterase activity (molecular function, GO:0004115)
- PDE2A: enables, ISS

3',5'-cyclic-GMP phosphodiesterase activity (molecular function, GO:0047555)
- PDE2A: enables, ISS

ATP binding (molecular function, GO:0005524)
- MYO1B: enables, ISS

ATP hydrolysis activity (molecular function, GO:0016887)
- CFTR: enables, ISS

BMP receptor binding (molecular function, GO:0070700)
- BMP2: enables, ISS

C-C chemokine receptor activity (molecular function, GO:0016493)
- CCR5 (C-C chemokine receptor type 5): enables, ISS

DNA binding (molecular function, GO:0003677)
- PPARGC1A: enables, ISS
- HMGB2: enables, ISS

DNA binding, bending (molecular function, GO:0008301)
- HMGB1: enables, ISS
- HMGB2: enables, ISS

DNA-binding transcription factor activity, RNA polymerase II-specific (molecular function, GO:0000981)
- STAT1: enables, ISS

Delta4-3-oxosteroid 5beta-reductase activity (molecular function, GO:0047787)
- LOC100604844: enables, ISS

G protein-coupled receptor activity (molecular function, GO:0004930)
- F2R: enables, ISS
- F2RL1: enables, ISS

G-protein alpha-subunit binding (molecular function, GO:0001965)
- F2R: enables, ISS
- F2RL1: enables, ISS

G-protein beta-subunit binding (molecular function, GO:0031681)
- F2R: enables, ISS
- F2RL1: enables, ISS

GPI anchor phospholipase D activity (molecular function, GO:0004621)
- GPLD1: enables, ISS

GTP binding (molecular function, GO:0005525)
- ARL1: enables, ISS

GTPase activity (molecular function, GO:0003924)
- ARL1: enables, ISS

HLA-A specific activating MHC class I receptor activity (molecular function, GO:0030108)
- CTSH: enables, ISS

N-acetyllactosaminide alpha-2,3-sialyltransferase activity (molecular function, GO:0008118)
- ST3GAL6: enables, ISS

N-acylneuraminate cytidylyltransferase activity (molecular function, GO:0008781)
- CMAS (N-acylneuraminate cytidylyltransferase): enables, ISS

PDZ domain binding (molecular function, GO:0030165)
- CRIPT: enables, ISS

RNA polymerase II cis-regulatory region sequence-specific DNA binding (molecular function, GO:0000978)
- NRF1 (Nuclear respiratory factor 1 NLS/DNA-binding dimerisation domain-containing protein): enables, ISS

SH3 domain binding (molecular function, GO:0017124)
- DPYSL3: enables, ISS

SMAD binding (molecular function, GO:0046332)
- G1REP3: enables, ISS

Wnt-protein binding (molecular function, GO:0017147)
- PTPRO: enables, ISS

actin binding (molecular function, GO:0003779)
- TNNT2: enables, ISS

actin filament binding (molecular function, GO:0051015)
- AIF1: enables, ISS
- GAS2L2: enables, ISS

aldose reductase (NADPH) activity (molecular function, GO:0004032)
- LOC100604844: enables, ISS

alkane 1-monooxygenase activity (molecular function, GO:0018685)
- CYP4F11: enables, ISS

all-trans-retinol dehydrogenase (NAD+) activity (molecular function, GO:0004745)
- LOC100604844: enables, ISS

all-trans-retinyl-ester hydrolase, 11-cis retinol forming activity (molecular function, GO:0052885)
- RPE65 (Retinoid isomerohydrolase): enables, ISS

aminopeptidase activity (molecular function, GO:0004177)
- CTSH: enables, ISS

amyloid-beta binding (molecular function, GO:0001540)
- TGFB2: enables, ISS

androsterone dehydrogenase [NAD(P)+] activity (molecular function, GO:0047023)
- LOC100604844: enables, ISS

arachidonate epoxygenase activity (molecular function, GO:0008392)
- CYP4F11: enables, ISS

aralkylamine N-acetyltransferase activity (molecular function, GO:0004059)
- AANAT: enables, ISS

beta-1 adrenergic receptor binding (molecular function, GO:0031697)
- G1REP3: enables, ISS

bicarbonate transmembrane transporter activity (molecular function, GO:0015106)
- CFTR: enables, ISS

bubble DNA binding (molecular function, GO:0000405)
- HMGB1: enables, ISS

cGMP binding (molecular function, GO:0030553)
- PDE2A: enables, ISS

cadherin binding (molecular function, GO:0045296)
- PTPRM: enables, ISS

calcium ion binding (molecular function, GO:0005509)
- CAPN3: enables, ISS
- SPOCK1: enables, ISS
- CLEC3B: enables, ISS

carbohydrate binding (molecular function, GO:0030246)
- CD34: enables, ISS

cardiolipin binding (molecular function, GO:1901612)
- RPE65: enables, ISS

catalytic activity (molecular function, GO:0003824)
- CAPN3: enables, ISS

chemoattractant activity (molecular function, GO:0042056)
- VEGFA: enables, ISS
- G1RVM1: enables, ISS

chemokine activity (molecular function, GO:0008009)
- G1RVM1: enables, ISS

chitin binding (molecular function, GO:0008061)
- CHI3L1: enables, ISS

chloride channel activity (molecular function, GO:0005254)
- CFTR: enables, ISS

chloride channel inhibitor activity (molecular function, GO:0019869)
- CFTR: enables, ISS

chloride transmembrane transporter activity (molecular function, GO:0015108)
- CFTR: enables, ISS

cholesterol binding (molecular function, GO:0015485)
- APOD: enables, ISS

chondroitin sulfate binding (molecular function, GO:0035374)
- DPYSL3: enables, ISS

chromatin DNA binding (molecular function, GO:0031490)
- PPARGC1A: enables, ISS

chromatin binding (molecular function, GO:0003682)
- MED1: enables, ISS

cis-regulatory region sequence-specific DNA binding (molecular function, GO:0000987)
- HMGB2: enables, ISS

coenzyme A diphosphatase activity (molecular function, GO:0010945)
- NUDT7: enables, ISS

copper ion binding (molecular function, GO:0005507)
- AOC1: enables, ISS

coreceptor activity (molecular function, GO:0015026)
- RAMP2: enables, ISS

cysteine-type endopeptidase activator activity involved in apoptotic process (molecular function, GO:0008656)
- CTSH: enables, ISS

cysteine-type endopeptidase activity (molecular function, GO:0004197)
- CASP8: enables, ISS
- CTSH: enables, ISS

cysteine-type endopeptidase inhibitor activity (molecular function, GO:0004869)
- SPOCK1: enables, ISS

cysteine-type peptidase activity (molecular function, GO:0008234)
- CAPN3: enables, ISS
- CTSH: enables, ISS

cytokine activity (molecular function, GO:0005125)
- VEGFA: enables, ISS

cytoskeletal adaptor activity (molecular function, GO:0008093)
- GAS2L2: enables, ISS

cytoskeletal protein binding (molecular function, GO:0008092)
- NEBL: enables, ISS

diamine oxidase activity (molecular function, GO:0052597)
- AOC1: enables, ISS

double-stranded DNA binding (molecular function, GO:0003690)
- HMGB2: enables, ISS

endopeptidase activity (molecular function, GO:0004175)
- LOC100580732: enables, ISS
- CTSH: enables, ISS

enzyme activator activity (molecular function, GO:0008047)
- ARL1: enables, ISS

eukaryotic initiation factor 4E binding (molecular function, GO:0008190)
- ANGEL1 (RNA 2',3'-cyclic phosphatase ANGEL1): enables, ISS

extracellular matrix structural constituent (molecular function, GO:0005201)
- COL4A4: enables, ISS

fibronectin binding (molecular function, GO:0001968)
- VEGFA: enables, ISS

four-way junction DNA binding (molecular function, GO:0000400)
- HMGB1: enables, ISS
- HMGB2: enables, ISS
